Myelodysplastic Syndromes
Homo sapiens, Comparative Toxicogenomics Database

Identifier: MESH:D009190

Marker or mechanism genes (34):
- U2AF1 (U2 small nuclear RNA auxiliary factor 1): PMID 22158538
- EZH2 (enhancer of zeste 2 polycomb repressive complex 2 subunit): PMID 20601954
- GATA2 (GATA binding protein 2): PMID 21892158, 21892162, 27992414
- TP53 (tumor protein p53): PMID 27992414
- HFE (homeostatic iron regulator): PMID 17001480
- KRAS (KRas proto-oncogene, GTPase): PMID 27992414
- RUNX1 (RUNX family transcription factor 1): PMID 27992414
- GATA1 (GATA binding protein 1): PMID 28963909
- HDAC1 (histone deacetylase 1): PMID 28963909
- MYC (MYC proto-oncogene, bHLH transcription factor): PMID 10914558
- SPHK1 (sphingosine kinase 1): PMID 18283525
- DAPK1 (death associated protein kinase 1): PMID 19874806
- CFLAR (CASP8 and FADD like apoptosis regulator): PMID 16105982
- PLCB1 (phospholipase C beta 1): PMID 19805378
- ZRSR2 (zinc finger CCCH-type, RNA binding motif and serine/arginine rich 2): PMID 27992414
- DNMT3A (DNA methyltransferase 3 alpha): PMID 32431489
- CTNNA1 (catenin alpha 1): PMID 17330099
- SF3B1 (splicing factor 3b subunit 1): OMIM 614286
- BMI1 (BMI1 proto-oncogene, polycomb ring finger): PMID 24571310
- ASXL1 (ASXL transcriptional regulator 1): PMID 27992414
- SAMD9 (sterile alpha motif domain containing 9): PMID 27182967
- TET2 (tet methylcytosine dioxygenase 2): PMID 19483684, 27992414
- TLR2 (toll like receptor 2): PMID 28963909
- LYL1 (LYL1 basic helix-loop-helix family member): PMID 16094422
- LGR6 (leucine rich repeat containing G protein-coupled receptor 6): PMID 32215045
- DLK1 (delta like non-canonical Notch ligand 1): PMID 18575777
- CDKN2B (cyclin dependent kinase inhibitor 2B): PMID 17294728
- STAG2 (STAG2 cohesin complex component): PMID 27992414
- PMEPA1 (prostate transmembrane protein, androgen induced 1): PMID 32215045
- DNMT3B (DNA methyltransferase 3 beta): PMID 32431489
- DNMT1 (DNA methyltransferase 1): PMID 32431489
- SMPD3 (sphingomyelin phosphodiesterase 3): PMID 18283525
- GNB1 (G protein subunit beta 1): OMIM 614286
- ATRX (ATRX chromatin remodeler): PMID 19157545

Therapeutic target genes (1):
- EPO (erythropoietin): PMID 12670338, 16076383
